Disease: Congenital defect of skull and scalp
Species: Homo sapiens
Database: DisGeNET, all sources
UMLS: C2931779
Class: Congenital Abnormality

Score 0.3 or more (6):
- NOTCH1 (notch receptor 1)
- RBPJ (recombination signal binding protein for immunoglobulin kappa J region)
- DLL4 (delta like canonical Notch ligand 4)
- ARHGAP31 (Rho GTPase activating protein 31)
- DOCK6 (dedicator of cytokinesis 6)
- EOGT (EGF domain specific O-linked N-acetylglucosamine transferase)
